DPF3 (double PHD fingers 3)
Homo sapiens, ChEA3 tissue library, breast

Content: genes co-expressed with the factor in samples of this tissue

Co-expressed genes (300):
ELAVL3, RP11-43P5.1, GRM3, RP11-113I24.1, MYOG, GPR85, MTHFD2P1, PPM1N, PDGFA, WNT3, CNKSR2, RNASEH2B, DCUN1D3, SYT14, PTGIR, SCUBE1, HMGN1P14, EMX2, BCDIN3D, DAW1, UBTFL9, FAM76A, EFR3B, GPLD1, PCNX2,
TIAL1, AC091493.1, LRRC37A, CELF4, DPP6, PGBD4, SENP2, PAK3, ZC2HC1C, ERCC4, ZNF578, SRGAP2B, GABBR2, SLC30A7, KLLN, TOX4, TIMM50, RPGRIP1, TTC39C, LMO3, COA6, TRIM72, CTD-2369P2.10, RPS3AP46, RBPJ,
CNGB1, FAM110B, ABC7-42418200C9.1, ZNF280B, SULT1A1, FMR1, GBP1P1, CYCSP35, TSPY12P, RP11-448N11.3, NUDT6, DR1, RP11-109F19.1, RP11-15B24.5, ZSWIM1, BROX, CELF5, MIA2, CH17-223I5.10, SUZ12P1, FGF5, SDC3, AC006335.6, RP11-1O2.2, RSRC1,
IGHVIII-67-3, LAYN, LANCL3, LL22NC03-23C6.15, TSPY17P, AC009491.1, RBMY2YP, IGLJ5, IL5RA, TRIM38, B3GALT1, TSPY22P, CDKL1, RP11-108F14.1, LRTM1, CACNA1A, FOXP2, PRYP2, AC006366.3, GPR35, DNAJB5P1, OFD1P16Y, GCM1, ENOX1, MIR9-1HG,
SIAE, WI2-2221J1.1, AC010086.5, RP11-654C22.1, RP11-441G8.1, RIC8B, AC010154.2, USP9YP18, TRBV22OR9-2, BCORP1, USP9YP9, RP11-19P22.3, RP11-160K17.1, BDNF, AC126407.1, CDY15P, AC017019.1, MTND3P3, CTA-21C21.1, ZNF284, BTG4P1, TSPY18P, TSPY19P, USP9YP8, RP11-366N18.5,
RP4-562D20.2, USP9YP12, RP4-655C5.7, OR8I4P, RP11-93O17.2, HS3ST3B1, RP11-31A23.1, GU182353.5, USP9YP30, SEC63P2, RP11-1J4.1, AC087651.1, KIAA1210, DLGAP5P1, OPRK1, IGHVIII-5-1, ABC12-47043100G14.2, AC005042.1, AC006499.9, AC007742.3, AC008622.1, AC008641.1, AC010518.2, AC011380.1, AC012363.1,
AC016734.1, AC018902.1, AC022210.1, AC026449.1, AC055866.1, AC069499.1, AC073130.2, AC098784.1, AC104581.1, AC105009.1, AL135842.1, AL138751.1, AL158839.1, AL356135.1, AP001888.1, CDY17P, CH17-184J24.2, CH17-184J24.3, CH17-184J24.4, CH17-220P3.1, CH17-220P3.2, CH17-220P3.3, CR759815.1, CR847794.1, GPM6BP1,
GPM6BP2, GU182354.3, GU182358.3, HSFY6P, HSFY7P, HSFY8P, IGHD1-1, IGHD1-14, IGHD1-20, IGHD1-26, IGHD1-7, IGHD1OR15-1A, IGHD1OR15-1B, IGHD2-21, IGHD2-8, IGHD4-11, IGHD4-17, IGHD4-23, IGHD4-4, IGHD4OR15-4A, IGHD4OR15-4B, IGHD5-12, IGHD5-18, IGHD5-24, IGHD5-5,
IGHD5OR15-5A, IGHD5OR15-5B, IGHD6-13, IGHD6-19, IGHD6-25, IGHD6-6, IGHD7-27, IGHVII-15-1, IGHVIII-22-2, MICG, NMTRS-TGA3-1, OFD1P13Y, RAB9AP2, RAB9AP5, RP1-66C13.2, RP11-145M9.2, RP11-157B13.10, RP11-324E6.8, RP11-467N20.8, RP5-1174J21.1, RP6-166C19.18, RP6-166C19.23, ELOCP10, ELOCP11, ELOCP15,
ELOCP16, ELOCP26, ELOCP34, ELOCP4, ELOCP5, ELOCP8, TRBD1, TRDD1, TRDD2, TRDD3, TRIM60P10Y, TRIM60P9Y, TSPY16P, USP9YP17, USP9YP23, USP9YP24, WI2-1043J20.1, ZNF736P12Y, ZNF736P2Y, ZNF333, RP11-932O9.3, RP11-147B8.3, GU182339.6, RP11-395E19.5, AC010518.3,
RP11-356K22.1, RBMY2UP, RP11-822P1.1, BPY2DP, AC063956.1, AC063956.2, ZNF736P4Y, RP11-32B5.4, RP11-338I24.1, RP11-1437A8.2, USP9YP22, CTD-3216D2.4, AL162426.1, RP11-541G7.4, GU182339.12, GU182347.12, RP11-385M4.2, RBMY2OP, ZNF527, RP11-490P13.2, RP11-483E23.12, RP11-536P16.11, RP11-344N17.13, RP11-213L8.1, RP6-166C19.12,
RP6-166C19.13, RP6-166C19.15, RP6-166C19.19, RP6-166C19.21, RP11-657G5.2, RP11-23E10.5, TRIM60P5Y, RP11-317O24.3, CTC-550B14.10, HSFY5P, RP11-148O7.2, USP9YP20, RP11-373F14.2, RP11-5K16.3, HPRT1P3, TSPY21P, CDY19P, USP9YP33, RP11-105L10.1, RP1-37N7.7, PPIE, AL049872.1, PNRC2P1, TSPY24P, MTCYBP6
